Organism: Homo sapiens
Source: Harmonizome dataset GeneRIF Biological Term Annotations
Set type: biological term
Association: gene-biological term associations from literature-supported statements describing functions of genes
Measurement: association by literature curation

Genes (28):
- AKT1 (AKT serine/threonine kinase 1)
- ANGPT1 (angiopoietin 1)
- APAF1 (apoptotic peptidase activating factor 1)
- BST2 (bone marrow stromal cell antigen 2)
- CASP8 (caspase 8)
- CCL5 (C-C motif chemokine ligand 5)
- CFTR (CF transmembrane conductance regulator)
- CXCL10 (C-X-C motif chemokine ligand 10)
- CYBB (cytochrome b-245 beta chain)
- EIF2AK2 (eukaryotic translation initiation factor 2 alpha kinase 2)
- FGF2 (fibroblast growth factor 2)
- IFIT1 (interferon induced protein with tetratricopeptide repeats 1)
- IFIT2 (interferon induced protein with tetratricopeptide repeats 2)
- IFNB1 (interferon beta 1)
- IKBKE (inhibitor of nuclear factor kappa B kinase subunit epsilon)
- IRF3 (interferon regulatory factor 3)
- MAPK3 (mitogen-activated protein kinase 3)
- MAVS (mitochondrial antiviral signaling protein)
- NFKB1 (nuclear factor kappa B subunit 1)
- PDCD6IP (programmed cell death 6 interacting protein)
- PIK3CA (phosphatidylinositol-4,5-bisphosphate 3-kinase catalytic subunit alpha)
- PRKCA (protein kinase C alpha)
- RIGI (RNA sensor RIG-I)
- SAMD9 (sterile alpha motif domain containing 9)
- STAT1 (signal transducer and activator of transcription 1)
- TBK1 (TANK binding kinase 1)
- TLR3 (toll like receptor 3)
- XIAP (X-linked inhibitor of apoptosis)

Set: sendai
